Organism: Drosophila melanogaster
Source: Alliance of Genome Resources curated wild-type expression

Genes expressed here (7):
- mir-iab-4 (mir-iab-4 stem loop): (embryonic stage 14, RNA in situ) PMID:18172163; (embryonic stage 14, RNA in situ) PMID:22393361; 1 more
- en (engrailed): (embryonic stage 7, immunohistochemistry) PMID:3935318
- abd-A (abdominal A): (embryonic stage, immunohistochemistry) PMID:12223408
- CCAP-R (Crustacean cardioactive peptide receptor): (embryonic stage 16, RNA in situ) PMID:23010511; (embryonic stage 17, RNA in situ) PMID:23010511
- Abd-B (Abdominal B): (embryonic stage, immunohistochemistry) PMID:12223408
- e (ebony): (embryonic stage 13, immunohistochemistry) PMID:12205712; (embryonic stage 12, immunohistochemistry) PMID:12205712
- Antp (Antennapedia): (embryonic stage, immunohistochemistry) PMID:3093083; (embryonic stage 14, RNA in situ) PMID:22393361

Further genes annotated to more specific terms (2):
- Ubx (Ultrabithorax)
- unpg (unplugged)

Structure: embryonic abdominal segment 7
Any abdominal segment 7 of the embryo.
Identifier: FBbt:00000179
Parent terms: is a abdominal segment 7; is a embryonic anterior abdominal segment
Child terms with annotated genes: abdominal tracheal primordium 7 (1); embryonic abdominal 7 neuromere (1)
